Transcription factor: XBP1 (X-box binding protein 1)
Species: Homo sapiens
Database: ChEA3 tissue library, prostate
Content: genes co-expressed with the factor in samples of this tissue

Co-expressed genes (300):
GK5 CNTNAP2 ZNF587B RBM47 DPY19L3 DDX17 NSUN7 ZNF875 PBOV1 FARP1 SORBS2 ARID1B STEAP4 ZNF587 ZNF814 TSC22D1 UTRN LRRTM2 LPP PAPPA CSGALNACT1 TAB3 N4BP2L2 HOOK3 AAK1
GCC2 ENTPD5 ARHGEF38 ZFP36 ZBTB20 PDLIM5 ABCC4 CD302 NKTR DMXL1 TC2N RP11-188C12.2 CFLAR NFIB MGAT4A SHPRH ABCA5 OGT CUX2 INTS6 SMAD4 ZNF841 UNC5C GREB1 ZKSCAN1
IL1R1 AC092881.1 TVP23C VMP1 SPDYE16 PHC3 FBXO25 ENOSF1 KLK2 KLK4 ATXN1 PSMG4 AFF1 MPDZ SERINC5 PLA2R1 SLC22A5 GNE ZNF662 GPR22 ALG13 NEDD4L GRK3 LRRN3 ELK4
RGPD5 INO80D REPS2 TMEM220 RP11-226E21.4 CRACR2A NPIPB4 ABI2 MFSD1P1 SOCS2 SMG1 DIP2C-AS1 POU5F2 CA5B ZNF562 RUFY3 SECISBP2 TXLNGY NOTCH2NLA CREB3L2 SLC25A27 ADPGK TSHZ2 SLC22A23 ATP8A1
HLA-DQA1 CCDC125 WDR27 RP11-437B10.1 ZNF417 MKLN1 FAM13C STXBP6 KIF13B TMEM178B MDM4 RP11-225N10.3 AC010240.2 MPV17L FOXP1 ZNF552 BEND4 POLR2J3 CPNE4 LRP2BP ZMAT1 ACSS1 SMG1P3 PHF21B ZNF331
CNKSR3 WDR93 RALGAPA2 LRIG1 AC074141.3 MAPK10 ZNF350 SMG1P1 FAM221A CCDC149 ZNF577 ANO7 GOLGB1 THADA ZNF432 RGPD6 PARP11 CARINH SLC4A4 TNRC6B KLF3 RP11-124L9.2 GSAP RFX3 DOP1B
STK17B ZNF493 AC009060.1 PCCA MTMR10 ZNF704 ZNF33A HSPD1P11 HADHAP1 PTPRN2 RAB27A RP11-277I20.2 FBXL20 PIAS2 MED28 RORA LHFPL5 SATB1 GTF2IRD2 UBN2 BRAF ARL17A GLB1L3 TAS2R30 SLC2A10
CFAP44 RP11-1023L17.1 PDE4D SMAD2 NR4A1 AL136097.1 ANKH RREB1 ETF1P2 SMARCA2 ESRRG ZNF586 TTC3 MLYCD ZNF233 ITPR2 GPR183 APOL4 ZNF761 AC073333.1 OR51E2 CREB3L1 TMPRSS2 ZNF532 ZNF559-ZNF177
ERGIC1 RP11-274B21.1 ELF2 FRMD4A CLN5 TRPM8 PRR34 PTPN18 STON1 PDE3B ZFX SAR1B ATXN3 PPM1H VMAC DIP2A MBD5 AHI1 SPDYE5 PARD3B STAG3 FGF13 CSPG4P12 ARL17B ZNF235
CC2D2A TET2 NHSL2 FAM135A CATSPER2 SYNPO2 B4GALNT2 LRCH3 LONRF2 SLC45A3 ERVW-1 PRSS48 CDYL2 HELB BCAS1 ZNF333 TIGD1 NHLRC2 FAM241A PPP1R12B MSI2 GPM6B ATXN7 TMEM268 RNF138
TPO REL RAB3IP COBLL1 NIPAL2 ZNF506 ZNF26 PSMD10P1 KANSL1L PCMTD1 MRTFB RIC3 BLTP1 LRRC37A3 BAZ2B RRP7BP CDKL5 PHACTR2 AC004980.7 DACH1 PFN1P2 GOLGA2P5 PTGR3 PIKFYVE PLEKHA5
GPRASP1 REV3L UNC80 C9orf152 RP11-64K7.1 KMT2C NOPCHAP1 ZNF507 NPIPB5 AASS USF3 KLF9 SYT17 DLGAP1 GOLGA4 LONP2 AKR1B15 SPOCK1 MYO9A TPM3P9 SPDYA IRS2 AFDN C2CD3 SPATA31G1
